Organism: Homo sapiens
Source: Harmonizome dataset COSMIC Cell Line Gene CNV Profiles
Set type: cell line
Association: gene-cell line associations by copy number variation of gene across cell lines
Measurement: copy number variation by microarray

High copy number (64):
IL18RAP, SLC67A2, IL1R1, TMEM182, IL36R, IL33R, SLC9A4, SLC9A2, IL18R1, MIR4772, IL1R2, MAP4K4, PLIN2, SCARNA8, RRAGA, HAUS6, RPS6, LINC00423, STARD13, PDS5B, STARD13-AS, KL, DENND4C, TTC39B, SNAPC3,
LINC02089, LOC286094, KHDRBS3, HACD4, MIR491, FOCAD, MIR4474, MLLT3, MIR4473, SNORA30, SAXO1, SLC24A2, SH3GL2, ADAMTSL1, MIR3152, ACER2, ZWINT, LINC03041, PSIP1, LOC389705, CER1, FREM1, BNC2, CNTLN, CCDC171,
PTPRD, NFIB, LINC00583, ZDHHC21, DOCK8, LURAP1L, TYRP1, MPDZ, OR4M1, OR4Q3, OR4K5, OR4K1, OR4K2, OR4N2

Low copy number (19):
- MAPK10 (mitogen-activated protein kinase 10)
- ARHGAP24 (Rho GTPase activating protein 24)
- GABRB1 (gamma-aminobutyric acid type A receptor subunit beta1)
- GABRG1 (gamma-aminobutyric acid type A receptor subunit gamma1)
- COX7B2 (cytochrome c oxidase subunit 7B2)
- GABRA4 (gamma-aminobutyric acid type A receptor subunit alpha4)
- GABRA2 (gamma-aminobutyric acid type A receptor subunit alpha2)
- TMPRSS11E (transmembrane serine protease 11E)
- CORIN (corin, serine peptidase)
- KCTD8 (potassium channel tetramerization domain containing 8)
- TRPM3 (transient receptor potential cation channel subfamily M member 3)
- USP17L7 (ubiquitin specific peptidase 17 like family member 7)
- SPATA31A6 (SPATA31 subfamily A member 6)
- GSTTP2 (glutathione S-transferase theta pseudogene 2)
- LOC391322 (D-dopachrome tautomerase-like)
- GSTT1 (glutathione S-transferase theta 1)
- CNTNAP3B (contactin associated protein family member 3B)
- PSG4 (pregnancy specific beta-1-glycoprotein 4)
- LOC284344 (uncharacterized LOC284344)

Set: EC-GI-10
A immortal human esophagus-derived cell line cell that has the characteristics: Produce hypercalcemia in nude mice. PTH-related protein, IL-1alpha producing. (Cell Line Ontology, CLO_0051378)
